GO term: imaginal disc morphogenesis
Species: Drosophila melanogaster
Database: Gene Ontology annotations
Description: The process in which the anatomical structures derived from an imaginal disc are generated and organized. The imaginal discs are epithelial infoldings in the larvae of holometabolous insects that develop into adult appendages (legs, antennae, wings, etc.) during metamorphosis from larval to adult form.
Identifier: GO:0007560
Synonyms: imaginal disc metamorphosis
Parent terms: is a animal organ morphogenesis; part of imaginal disc development; part of metamorphosis; part of instar larval or pupal morphogenesis
Child terms with annotated genes: eye-antennal disc morphogenesis (39); wing disc morphogenesis (294); leg disc morphogenesis (74); haltere disc morphogenesis (3); genital disc morphogenesis (22); histoblast morphogenesis (13); imaginal disc eversion (7); morphogenesis of larval imaginal disc epithelium (7); imaginal disc fusion (35)
Aspect: biological process
Further genes annotated only to more specific terms: 399
Evidence codes: IEA electronic annotation; IGI genetic interaction; IMP mutant phenotype

Genes annotated directly (12):
- Nrg (Neuroglian): involved in, IMP PMID:1693086
- ewg (erect wing): involved in, IMP PMID:8388540
- dlt (discs lost): involved in, IMP PMID:14667407
- wge (winged eye): involved in, IMP PMID:16247005
- ds (dachsous): involved in, IMP PMID:7601355; IEA
- Mad (Mothers against dpp): involved in, IMP PMID:7768443
- scaf (scarface): involved in, IMP PMID:25737837
- Mbs (Myosin binding subunit): involved in, IMP PMID:17662709
- Mitf (mitf): involved in, IGI with yki (occurs in FBbt:00001768) PMID:38776620
- yki (yorkie): involved in, IGI with Mitf PMID:38776620
- jar (jaguar): involved in, IMP PMID:10523504
- LIMK1 (LIM domain kinase 1): involved in, IMP PMID:14972681

Genes annotated directly: involved in, IEA (4):
- ck (crinkled)
- didum (dilute class unconventional myosin)
- Myo28B1 (Myosin 28B1)
- zip (zipper)
